MP_INCREASED_NEOCORTEX_SIZE
Mus musculus, MSigDB 2026.2.Mm, Mammalian Phenotype Ontology

greater than average size of the neocortex

Exact source: MP:0020067

Members (5):
Arhgap11a, Nfix, Nr2f1, Spock3, Wdfy3
